# Duodenal Atresia

Organism: Homo sapiens
Source: Harmonizome dataset DisGeNET Gene-Disease Associations
Set type: disease
Association: gene-disease associations curated from genetic association studies
Measurement: genetic association by data aggregation from genome-wide association and other genetic association studies

A developmental defect resulting in complete obliteration of the duodenal lumen, that is, an abnormal closure of the duodenum. (Human Phenotype Ontology, HP_0002247)

Genes (38):
SUFU, FOXF1, BUB3, PIGN, BUB1B, SEMA3E, DISP1, FGFR2, DLL1, TRIP13, CHD7, GLI2, FGF8, RFX6, SIX3, CEP57, CRIPTO, GUCY2C, FGF10, TGIF1, FLI1, RFWD3, PTCH1, FGFR1, NODAL,
ZIC2, SALL1, RTTN, SHH, BUB1, CDON, CENPF, MYCN, HNF1B, FOXH1, PORCN, FBN2, GAS1

Link: https://www.disgenet.org/browser/0/1/0/C0266174
